Organism: Homo sapiens
Source: SMPDB, Enrichment Map gene sets

Genes (30):
ADRA1A, ATP1A1, ATP1A2, ATP1A3, ATP1A4, ATP1B1, ATP1B2, ATP1B3, ATP1B4, CACNA1A, CACNA2D2, CACNB1, CHRNA4, CHRNB2, DRD1, FXYD2, GRIN1, GRIN2A, GRIN3A, HTR1A, KCND2, KCNIP2, OPRM1, PCSK2, POMC,
SCN10A, SCN1B, SLC6A2, SLC6A3, SLC6A4

Pathway: Pentazocine Action Pathway
Identifier: SMP0000686
